# M cell

Organism: Caenorhabditis elegans
Source: Alliance of Genome Resources curated wild-type expression

Postembryonic mesoblast of pedigree MSapaapp.

Genes expressed here (14):
- ace-1 (Acetylcholinesterase 1): (Nematoda Life Stage, in situ reporter) PMID:10438595
- ceh-20 (Homeobox protein ceh-20): (Nematoda Life Stage, in situ reporter) PMID:15750187
- cki-1 (Cyclin-dependent kinase inhibitor 1): (Nematoda Life Stage, in situ reporter) PMID:9716524
- daf-12 (Nuclear hormone receptor HR3;Nuclear hormone receptor family member daf-12): (Nematoda Life Stage, in situ reporter) PMID:10859169
- dsh-2 (DiSHevelled related): (Nematoda Life Stage, expression assay) PMID:29348144
- efn-2 (Ephrin RBD domain-containing protein): (Nematoda Life Stage, in situ reporter) PMID:23979582
- hlh-8 (Twist-related protein): (Nematoda Life Stage, immunohistochemistry) PMID:9716413; (Nematoda Life Stage, in situ reporter) PMID:18676815; 1 more
- lin-14 (Protein lin-14): (Nematoda Life Stage, immunohistochemistry) PMID:1916265; (Nematoda Life Stage, immunohistochemistry) PMID:2922060
- mig-14 (Protein wntless homolog): (Nematoda Life Stage, in situ reporter) PMID:18160347
- mig-5 (Segment polarity protein dishevelled homolog mig-5): (Nematoda Life Stage, expression assay) PMID:29348144
- mls-2 (Homeobox protein mls-2): (L1 larva Ce, expression assay) PMID:35224463; (adult Ce, expression assay) PMID:35224463; 1 more
- pal-1 (Homeobox protein pal-1): (Nematoda Life Stage, immunohistochemistry) PMID:11133155
- unc-39 (Homeobox protein unc-39): (Nematoda Life Stage, in situ reporter) PMID:15282156
- unc-62 (Homeobox protein unc-62): (Nematoda Life Stage, in situ reporter) PMID:23586691

Identifier: WBbt:0004489
Synonyms: MSapaapp
Parent terms: is a blast cell
